Organism: Homo sapiens
Source: miEAA, miRWalk GO mature

microRNAs (29):
- hsa-let-7a-5p
- hsa-let-7b-5p
- hsa-miR-100-5p
- hsa-miR-106a-5p
- hsa-miR-106b-5p
- hsa-miR-130b-3p
- hsa-miR-132-3p
- hsa-miR-149-5p
- hsa-miR-17-5p
- hsa-miR-183-5p
- hsa-miR-18a-3p
- hsa-miR-192-5p
- hsa-miR-193b-3p
- hsa-miR-20a-5p
- hsa-miR-21-5p
- hsa-miR-210-3p
- hsa-miR-212-3p
- hsa-miR-215-5p
- hsa-miR-23b-3p
- hsa-miR-26a-5p
- hsa-miR-26b-5p
- hsa-miR-30b-5p
- hsa-miR-335-5p
- hsa-miR-421
- hsa-miR-615-3p
- hsa-miR-675-5p
- hsa-miR-92a-3p
- hsa-miR-93-5p
- hsa-miR-99a-5p

microRNA set: GO0034088 maintenance of mitotic sister chromatid cohesion
